# pharynx (part 2 of 2)

Organism: Caenorhabditis elegans
Source: WormBase anatomy annotations
Further genes annotated only to more specific terms: 5664

the feeding organ, a neuro-muscular pump in the head of the animal, used to ingest food, bacteria suspended in liquid, filter them out, grind them up and transport posteriorly into the instestine.

Genes expressed here, continued:
- ceh-34: WBPaper00037049 | enriched, WBPaper00024505
- gid-8: WBPaper00006525; WBPaper00038444 | enriched, WBPaper00029359
- ugt-16: WBPaper00037704
- cwc-15 (Spliceosome-associated protein CWC15 homolog): WBPaper00006525; WBPaper00038444 | enriched, WBPaper00029359
- twf-2: WBPaper00006525; WBPaper00036040
- zig-4: partial, WBPaper00005064
- cyc-2.1: WBPaper00042543
- idpa-3: WBPaper00064648 | enriched, WBPaper00024505
- idpb-3: WBPaper00064648
- magi-1: WBPaper00032939; WBPaper00037755
- sir-2.2: WBPaper00006525; WBPaper00042106 | enriched, WBPaper00029359
- mig-10: WBPaper00006525; WBPaper00027185; WBPaper00041797
- aqp-1: WBPaper00029039
- nas-4: WBPaper00006254; WBPaper00029055
- W08E12.4: WBPaper00055676
- emb-8: WBPaper00052843
- pxl-1 (Paxillin homolog 1): WBPaper00038481
- ant-1.1: WBPaper00031899
- cest-17: WBPaper00024505 | enriched, WBPaper00024505
- srd-15: WBPaper00006525; WBPaper00053510 | enriched, WBPaper00029359
- ifa-1: WBPaper00006137
- unc-23 (BAG domain-containing protein): WBPaper00048629
- numr-1: WBPaper00036303
- sax-7: WBPaper00004840; WBPaper00026686
- nhr-69: partial, WBPaper00006412
- act-3: WBPaper00006525; WBPaper00059154 | enriched, WBPaper00029359
- rab-10: partial, WBPaper00027018
- mdl-1: WBPaper00029055; WBPaper00037946 | partial, WBPaper00029055
- lir-1 (BED-type domain-containing protein;LIn-26 Related): WBPaper00003532
- hda-2: WBPaper00062159
- nhr-111: WBPaper00041200

Genes expressed here: WBPaper00005281 (41):
- pac-1 (GTPase-activating protein pac-1;PH domain-containing protein;Rho-GAP domain-containing protein)
- pfk-1.1 (ATP-dependent 6-phosphofructokinase 1)
- pqn-92 (Prion-like-(Q/N-rich)-domain-bearing protein)
- F46C5.6 (Serine/threonine-protein phosphatase 4 regulatory subunit 4)
- ZK262.2 (Fungal lipase-type domain-containing protein)
- svh-2 (Tyrosine-protein kinase receptor svh-2)
- anmt-2 (Nicotinamide N-methyltransferase)
- meg-4 (J domain-containing protein)
- nhr-131 (NR LBD domain-containing protein;Nuclear Hormone Receptor family)
- sel-2 (Putative neurobeachin homolog)
- hrpc-1 (RRM domain-containing protein)
- iars-1 (Isoleucine--tRNA ligase, cytoplasmic)
- M70.5 (RING-type domain-containing protein)
- bath-38 (BTB and MATH domain-containing protein 38)
- ztf-18 (C2H2-type domain-containing protein)
- prx-19 (Putative peroxisomal biogenesis factor 19)
- Y105C5A.15 (BED-type domain-containing protein)
- snrp-200 (U5 small nuclear ribonucleoprotein 200 kDa helicase)
- T01H3.3 (MFS domain-containing protein)
- esyt-2 (C2 domain-containing protein)
- rsks-1 (Ribosomal protein S6 kinase beta)
- iff-2 (Eukaryotic translation initiation factor 5A-2)
- W05B10.4 (Ras-associating domain-containing protein)
- tmem-184 (Transmembrane protein 184B)
- dpy-22 (Mediator of RNA polymerase II transcription subunit 12)
- zfp-1 (Zinc finger protein zfp-1)
- rplp-2.2 (Large ribosomal subunit protein P2)
- rars-2 (putative arginine--tRNA ligase, mitochondrial)
- W01G7.4 (putative RNA polymerase II nuclear localization protein SLC7A6OS)
- ipla-7 (PNPLA domain-containing protein)
- C04F5.8 (tRNA (guanine(46)-N(7))-methyltransferase)
- slc-9B.1 (Cation/H+ exchanger transmembrane domain-containing protein)
- shl-1 (BTB domain-containing protein)
- bath-44 (BTB domain-containing protein)
- M03C11.3 (PH domain-containing protein)
- pir-2 (TYR_PHOSPHATASE_2 domain-containing protein;putative tyrosine-protein phosphatase pir-2)
- gld-2 (Poly(A) RNA polymerase gld-2;polynucleotide adenylyltransferase)
- ndub-5 (NADH dehydrogenase)
- gei-18 (GEX Interacting protein)
- asps-1 (TUG ubiquitin-like domain-containing protein)
- idpp-5 (Activated in Blocked Unfolded protein response)

Genes expressed here: WBPaper00006525 (401):
aagr-3, aakb-1, abcf-1, abcf-2, abch-1, abt-4, acdh-3, acdh-7, acl-14, acl-2, acl-4, acox-1.6, acs-20, adah-1, add-1, ahcy-1, algn-5, apb-1, ari-1.1, arr-1, arx-4, asna-1, atg-2, atg-3, atgl-1,
atp-3, B0511.6, bath-15, bltp-3B, C01G10.7, C05C10.3, C07H6.2, C09E7.8, C09E9.1, C13F10.7, C16C10.1, C16C10.4, C18F10.7, C23H4.6, C27F2.10, C30F12.2, C33A12.3, C37C3.2, C54D10.10, C56G2.4, cap-2, cav-2, ccb-1, ccdc-47, cct-1,
cct-7, cdc-73, cdgs-1, cdh-4, cdr-2, cdr-6, cel-1, cfim-2, chin-1, chtb-2, cids-1, cit-1.2, clec-159, clec-52, clh-5, clh-6, cls-1, cnep-1, cnt-2, copd-1, cox-6A, cpr-3, cpsf-2, cpt-1, crh-2,
csn-2, ctsa-1.1, cup-5, cye-1, cyk-4, cyn-5, cyp-29A2, D2096.11, dao-5, dcap-1, dcp-66, dhc-1, dhhc-4, dhs-19, djr-1.2, dnj-10, dnj-12, dnj-25, dnj-9, dog-1, dpf-6, dpy-11, dre-1, E02D9.1, ech-5,
egl-19, egli-1, eif-1.A, eif-2Bepsilon, eif-2gamma, eif-6, elo-1, elo-3, emb-5, emr-1, epg-3, ept-1, erd-2.1, erfa-3, ergi-1, exc-6, F01F1.15, F01G4.6, F07A11.4, F08G12.1, F09E10.6, F11A10.5, F13E6.1, F20H11.4, F23F1.5,
F25B5.6, F33H2.3, F35G2.1, F36D4.5, F39H11.1, F41E6.5, F43B10.1, F47B7.2, F53B1.2, F53C11.5, F53E4.1, F56C11.3, fath-1, fbp-1, fdx-2, fpn-1.2, fzo-1, gck-4, gcst-1, gei-1, git-1, glod-4, glrx-10, gna-1, gna-2,
gon-2, gpa-7, gpx-5, grl-11, grl-17, grl-4, gsp-1, H27A22.1, hel-1, him-17, hinf-1, his-64, hmp-1, hnd-1, hosl-1, hpo-27, hsb-1, hsp-1, hum-1, hyl-1, idh-1, idpp-1, ife-4, imph-1, inf-1,
ipla-6, istr-1, ivd-1, K07E3.4, K08E7.8, K12H4.5, krr-1, lagr-1, lbp-5, ldp-1, let-756, lgc-38, lin-10, lin-22, lin-24, lin-28, lin-40, lis-1, lmd-3, lonp-1, M88.3, mak-1, mask-1, mboa-6, mccc-1,
mcm-7, mdt-6, mecr-1, metr-1, mfsd-10, mig-22, mig-23, mkk-4, mlc-5, mrp-2, mrpl-16, mrpl-38, mrps-16, mtch-1, mtss-1, nas-1, nas-14, nas-19, nas-25, nas-7, ncl-1, ndab-1, nduf-9, nhl-2, nhr-112,
nhr-185, nhr-20, nhr-219, nhr-50, nhx-8, nifk-1, nlr-1, nmt-1, nob-1, npp-15, npp-18, npp-19, npp-25, nstp-2, nte-1, ntfc-1, nuo-3, oatr-1, oga-1, ogdh-1, ostd-1, paa-1, pad-1, pals-26, panl-2,
paqr-1, parg-1, pars-2, pas-4, pbrm-1, pdl-1, peli-1, pgp-6, pifk-1B, pinn-1, pitr-3, plx-1, pnk-4, ppk-3, ppm-1.A, prdx-2, prp-8, psme-4, pxd-1, R07E5.4, R11F4.1, R53.5, rab-1, rab-30, rege-1,
rfl-1, rgr-1, rnr-1, rom-1, rpa-1, rpia-1, rpl-11.2, rpl-28, rpl-34, rpl-7A, rpl-9, rplp-0, rpoa-2, rps-14, rps-15A, rps-17, rps-21, rps-27, rps-4, rpt-4, rpt-5, rsp-1, rsp-3, rtcb-1, sdhb-1,
sec-22, sel-9, set-1, sft-4, sgt-1, sin-3, sknr-1, slc-25A42, slc-5A12, smgl-1, smk-1, smo-1, snb-1, snr-1, snx-1, spot-1, spt-5, sra-38, srab-4, srb-6, srh-92, sru-31, srv-4, srxa-14, srz-27,
stau-1, stdh-4, sto-1, str-108, syf-1, sym-4, syx-5, syx-6, T04B8.5, T10F2.2, T24H10.1, T28C6.7, tag-196, tag-243, tag-290, tag-52, tars-1, tatn-1, tbc-9, tbcd-1, tiam-1, timm-23, tir-1, tkt-1, tli-1,
tlk-1, toe-4, tomm-40, tomm-7, trmt-10C.2, trpa-1, ttc-36, ttc-37, ttc-4, ttc-7, ttyh-1, twk-6, txt-5, uaf-2, ubc-20, ubql-1, ubxn-2, ucr-2.2, ugt-61, ugt-8, unc-26, unc-37, unc-73, unc-89, usp-39,
vamp-8, vav-1, vbh-1, vdac-1, vps-32.2, vps-37, vwa-8, W01A11.1, W04G3.5, wdr-23, wdr-5.2, xbx-6, Y110A7A.9, Y38E10A.2, Y41C4A.9, Y41D4A.4, Y48C3A.1, Y54G11A.2, Y61A9LA.10, Y75B8A.7, yju-2, ZC373.5, ZK632.12, ZK829.7, znf-207,
ztf-16

Genes expressed here: WBPaper00006525 | enriched, WBPaper00029359 (204):
rpsa-1, M106.3, larp-1, lim-8, tceb-3, ntl-2.1, sahd-1, hmg-1.2, syf-3, lias-1, eif-3.L, F38A1.8, tsg-101, rpt-3, zipt-17, nhl-1, gana-1, trhr-1, rnf-145, srpa-68, cyp-37A1, nra-4, rpl-19, adss-1, gst-33,
eat-17, C03A3.2, pak-2, serp-1.1, anp-1, cpna-2, kin-18, dkf-2, clic-1, ztf-7, dis-3, cpb-3, F38A5.2, rpl-17, vha-15, tpa-1, cul-3, tin-44, rps-29, ptr-19, Y37E11B.5, rpl-23, fhod-1, tsn-1, nrd-1,
pgm-1, blos-2, magu-3, ddx-17, ZK512.2, rsp-8, C17H11.6, isp-1, C38H2.2, miro-1, phdh-1, sftb-2, fubl-1, lmbr-1, kdin-1, hum-5, snr-5, gid-1, rbm-39, rps-23, clp-9, nol-6, cfim-1, tiar-1, cex-2,
acs-13, mdt-8, ZC13.1, spin-1, ndk-1, mgrn-1, rbm-28, copa-1, rpl-32, pde-2, rpn-8, hphd-1, rpt-2, hrg-13, copb-1, fat-2, ssb-1, F19B6.1, mtr-4, dsh-1, gldi-7, alh-1, efhd-1, tre-2, epc-1,
eif-3.B, tbc-11, idha-1, ampd-1, cct-2, tre-3, mrps-17, glna-2, F52D10.2, sams-3, Y50D7A.8, F35A5.8, tent-5, spk-1, ptb-1, cash-1, prel-1, nrfl-1, ndua-5, frm-4, cpd-1, Y71F9AL.9, vha-12, vha-16, vps-45,
atx-3, gspd-1, hpo-11, Y43F4A.1, metl-1, C08B6.8, F09G2.8, ags-3, nath-10, dys-1, rpl-12, B0272.3, Y69A2AR.18, T23B12.6, bet-1, erp-44.1, nex-2, pgp-12, acl-8, F35D11.3, T09F3.2, F20D6.11, rpl-10L, rpl-24, C32F10.8,
atp-2, rap-2, Y32H12A.8, K10B3.1, dct-6, tax-6, eif-3.E, sdhd-1, sma-2, csn-5, kars-1, tbc-10, ngp-1, adk-1, dnj-7, sec-5, W08F4.3, kel-3, miz-1, enol-1, maea-1, cts-1, rab-6.2, C50D2.2, pld-1,
siah-1, dgk-4, ppk-2, mtm-5, atg-18, C10G8.8, nhr-47, hex-1, rer-1, mig-38, Y47G6A.7, btbd-10, tmed-10, F10E7.5, let-92, ZK792.4, dnj-11, ubc-3, gdh-1, lrp-2, idhb-1, Y53C12B.1, Y54G11A.7, rpn-5, rpl-31,
eif-3.H, gss-1, clp-1, atp-1

Genes expressed here: WBPaper00006525; WBPaper00038444 (17):
- anmt-1 (Nicotinamide N-methyltransferase)
- cbpl-1 (Cortactin-binding protein-2 N-terminal domain-containing protein)
- dnc-2 (putative dynactin subunit 2)
- F36F2.1 (Actin-binding Rho-activating protein)
- F54C8.7 (AH domain-containing protein)
- gyg-1 (Glycogenin-1)
- ham-3 (SWI/SNF chromatin-remodeling accessory subunit 1)
- har-1 (Hemiasterlin resistant protein 1)
- hgo-1 (Homogentisate 1,2-dioxygenase)
- mdh-2 (Malate dehydrogenase, mitochondrial)
- mlc-3 (EF-hand domain-containing protein;Myosin, essential light chain)
- mstr-1 (AN1-type domain-containing protein)
- pfd-1 (putative prefoldin subunit 1)
- R04F11.5 (Mitochondrial import inner membrane translocase subunit Tim29)
- vps-2 (Charged multivesicular body protein 2a)
- W09C5.1 (Ribosome biogenesis protein NSA2 homolog)
- Y40B1B.7 (Coiled-coil domain-containing protein 86)

Genes expressed here: WBPaper00006525; WBPaper00041915 (4):
- asp-18 (Peptidase A1 domain-containing protein)
- his-24 (Histone 24)
- nmad-1 (DNA N6-methyl adenine demethylase)
- tre-4 (Trehalase)

Genes expressed here: WBPaper00006525 | enriched, WBPaper00024505 (8):
pqn-67, lin-42, F40F9.10, F13H10.1, mlp-1, atz-1, sox-3, appg-1

Genes expressed here: WBPaper00006525; WBPaper00053510 (4):
- srb-16 (Serpentine receptor class beta-16)
- srbc-58 (Serpentine Receptor, class BC (Class B-like))
- srg-62 (Serpentine receptor class gamma)
- srr-6 (ABC transmembrane type-1 domain-containing protein)

Genes expressed here: WBPaper00032329; WBPaper00053778 (4):
- mir-255 (ncRNA)
- mir-251 (ncRNA)
- mir-245 (ncRNA)
- mir-1 (ncRNA)

Genes expressed here: WBPaper00032329 (7):
mir-231, mir-247, mir-360, mir-45, mir-72, mir-797, mir-82

Genes expressed here: WBPaper00036050 (4):
- mir-58.1 (pre-microRNA mir-58.1)
- mir-87 (ncRNA)
- ppfr-1 (Serine/threonine-protein phosphatase 4 regulatory subunit 1)
- Y56A3A.7 (Homeobox protein cut-like)

Genes expressed here: WBPaper00041419 (18):
- znf-622 (C2H2-type domain-containing protein)
- mep-1 (MOG interacting and ectopic P-granules protein 1)
- dpy-26 (Condensin complex subunit dpy-26)
- nhr-77 (Nuclear hormone receptor family member nhr-77)
- dpl-1 (Transcription factor dpl-1)
- isw-1 (Chromatin-remodeling complex ATPase chain isw-1)
- nhr-221 (Nuclear Hormone Receptor family)
- nhr-129 (Nuclear Hormone Receptor family)
- M04F3.5 (IMD domain-containing protein)
- ceh-82 (Homeobox domain-containing protein)
- aly-2 (Chromatin target of PRMT1 protein C-terminal domain-containing protein)
- cec-1 (Chromo domain-containing protein cec-1)
- lin-15B (Protein lin-15B)
- act-4 (Actin;Actin-4)
- lir-3 (Transcription factor lir-3)
- fos-1 (Transcription factor fos-1)
- nhr-245 (Nuclear receptor domain-containing protein)
- tsct-1 (Protein tsct-1)

Genes expressed here (4):
- fdgt-1 (Facilitated glucose transporter protein 1)
- igcm-1 (B-cell receptor CD22-like)
- igcm-2 (B-cell receptor CD22-like)
- oig-3 (Ig-like domain-containing protein)

Genes expressed here: WBPaper00026667 (6):
pacs-1, gakh-1, apa-2, sbt-1, F13A2.4, F23H11.4

Genes expressed here: WBPaper00027076 (4):
lin-41, ceh-16, nhr-4, dpy-2

Genes expressed here: WBPaper00027683 (5):
ztf-2, ztf-3, hmg-1.1, lin-54, ZC204.12

Genes expressed here: WBPaper00029055 (33):
- attf-6 (AT hook Transcription Factor family)
- C08G9.2 (uncharacterized protein)
- ccm-3 (Programmed cell death protein 10 homolog)
- cdkr-3 (CDK5RAP3 protein homolog)
- ceh-88 (Homeobox domain-containing protein)
- cey-2 (CSD domain-containing protein)
- ctnb-1 (Beta-catenin-like protein 1 N-terminal domain-containing protein)
- daf-19 (RFX-like transcription factor daf-19)
- elf-1 (ETS domain-containing protein)
- ger-1 (GDP-L-fucose synthase)
- hmg-4 (FACT complex subunit SSRP1-A)
- jmjd-2 (Lysine-specific demethylase 4)
- let-607 (CREB-H transcription factor homolog let-607)
- nhr-123 (Nuclear Hormone Receptor family)
- nhr-133 (Nuclear hormone receptor family member nhr-133)
- nhr-15 (Nuclear Hormone Receptor family)
- nhr-152 (Nuclear Hormone Receptor family)
- nhr-156 (Nuclear Hormone Receptor family)
- nhr-179 (NR LBD domain-containing protein)
- nhr-213 (Nuclear Hormone Receptor family;Nuclear hormone receptor family member nhr-213)
- nhr-228 (NR LBD domain-containing protein)
- nhr-231 (Nuclear receptor domain-containing protein)
- nhr-237 (NR LBD domain-containing protein)
- nhr-44 (Nuclear hormone receptor family member nhr-44)
- nhr-54 (Nuclear hormone receptor family member nhr-54)
- pop-1 (Protein pop-1)
- sup-35 (Regulator of microtubule dynamics protein 1)
- T07F8.4 (ELM2 domain-containing protein)
- W08E12.7 (Peptidase M24 domain-containing protein)
- xnd-1 (X chromosome NonDisjunction factor)
- zfp-2 (Zinc finger protein zfp-2)
- zip-4 (Transcription factor zip-4)
- ztf-17 (Zinc finger transcription factor family protein 17)

Genes expressed here: WBPaper00036040 (7):
F36A2.7, ZC443.3, otpl-2, cox-6C, K11H12.7, insc-1, mrpl-28

Genes expressed here: WBPaper00040634 (4):
- cah-2 (Putative carbonic anhydrase-like protein 2)
- cah-3 (Putative carbonic anhydrase 3)
- cah-4 (Alpha-carbonic anhydrase domain-containing protein)
- cah-5 (Putative carbonic anhydrase 5)

Genes expressed here: WBPaper00042184 (9):
- ins-11 (B-chain-like peptide)
- ins-16 (INSulin related)
- ins-22 (putative insulin-like peptide alpha-type 2)
- ins-23 (putative insulin-like peptide alpha-type 3)
- ins-26 (INSulin related)
- ins-29 (INSulin related)
- ins-34 (INSulin related)
- ins-36 (INSulin related)
- ins-39 (INSulin related)

Genes expressed here: WBPaper00042262 (4):
bcl-11, dmd-6, nurf-1, vab-3

Genes expressed here: WBPaper00053510 (31):
- srh-7 (Serpentine Receptor, class H)
- srh-71 (Serpentine Receptor, class H)
- str-121 (Serpentine receptor class r-10)
- srj-5 (Serpentine Receptor, class J)
- srj-13 (Serpentine Receptor, class J)
- srm-1 (Serpentine Receptor, class M)
- srd-32 (Serpentine receptor class delta-32)
- str-250 (Seven TM Receptor)
- str-85 (Serpentine receptor class r-10)
- srv-17 (Serpentine receptor class gamma)
- str-143 (Serpentine receptor class r-10)
- srz-54 (Serpentine Receptor, class Z)
- srg-29 (Serpentine receptor class gamma)
- srh-210 (pseudo)
- srr-4 (Serpentine Receptor, class R)
- sru-1 (Serpentine Receptor, class U)
- sri-5 (Serpentine Receptor, class H;Serpentine Receptor, class T)
- str-52 (7TM_GPCR_Srx domain-containing protein)
- srg-39 (Serpentine receptor class gamma)
- sri-36 (Serpentine Receptor, class I)
- srr-1 (Serpentine Receptor, class R)
- srh-201 (Serpentine Receptor, class H)
- str-236 (Seven TM Receptor)
- srj-4 (Serpentine Receptor, class J)
- srj-38 (Serpentine receptor class J-38)
- str-123 (Serpentine receptor class r-10)
- srm-3 (Serpentine Receptor, class M)
- srx-10 (7TM GPCR serpentine receptor class x (Srx) domain-containing protein)
- sra-4 (Serpentine receptor class alpha-4)
- srh-142 (Serpentine Receptor, class H)
- srr-3 (Gustatory receptor)

Genes expressed here: WBPaper00065028 (4):
sago-1, ergo-1, alg-2, nrde-3

Genes expressed here: enriched, WBPaper00024505 (262):
C10G8.2 dod-6 Y50E8A.5 pqn-26 Y9D1A.1 fbxb-114 jip-1 fkh-2 clec-266 C14B9.2 K11H12.5 hil-3 C17E4.2 C18H9.6 tnt-4 ttr-54 C18A11.1 prmn-1 ttr-26 Y49F6C.2 C33D9.8 btbz-2 M88.4 T25E4.1 K01C8.2
C23H3.9 F17A9.4 phat-2 F40G9.6 F14B4.1 phat-1 srlf-4 T05B4.8 abu-6 lrx-1 clik-2 lron-13 ZK816.3 chtb-1 F53A9.3 Y53F4B.7 F39E9.7 gst-13 abu-9 nlp-7 ptr-5 C06E4.2 F57B1.6 ttr-21 idpb-2
cls-3 Y47D3A.1 pqn-13 gst-3 Y47D3A.20 abu-11 ceh-32 W06F12.2 dhs-8 Y45G12C.3 rnh-1.3 ZC443.2 hlh-8 C24H12.7 tmem-17 phat-3 R12A1.3 srw-35 F08G2.5 ins-2 col-87 T04B8.2 W04H10.2 gst-1 R03C1.1
lhfp-4 C50B8.4 pqn-54 T23G5.3 C34F6.5 D1054.9 ZK662.2 chts-1 spi-2 fbxc-34 pqn-63 nep-12 madd-2 cyn-17 F40G9.5 hlh-6 C54G4.4 clec-258 F23A7.5 C04E6.12 F48A9.2 F52B11.5 ech-4 hic-1 ZK287.1
E01G6.1 Y106G6H.13 F40E10.5 igeg-2 hil-7 C14C6.5 F21D9.5 F49E10.2 his-39 F28B1.3 grl-14 idpc-5 T27C5.10 lrpc-1 gst-7 fkh-8 asns-1 F56H9.2 dod-17 Y73F4A.1 F10G8.8 dmd-4 srlf-35 F11E6.8 pqn-73
pgph-2 sdz-38 gpx-1 Y46G5A.7 pqn-57 idpc-6 ncx-2 pax-1 myo-6 his-34 F08B12.4 tni-3 F38H4.3 frm-2 fbxb-66 T05B4.12 R09E10.5 ain-1 T06E4.7 flp-12 F07C4.11 nmgp-1 R102.2 phat-5 cup-4
C55A6.6 K11C4.2 sptf-1 abu-7 F39E9.6 chtb-3 cdh-9 famh-161 fbxc-23 math-34 T28B8.1 B0507.1 ZK792.7 pqn-29 F41G3.10 K10D3.4 C36A4.10 set-30 F20B10.3 T09B4.6 T28C12.6 K09F6.9 R04E5.7 idpb-4 atf-2
tsp-9 bah-1 cdh-5 W06F12.3 F21D5.9 Y54E2A.10 R02F11.1 abu-8 C07D10.5 dop-3 D1054.8 gst-12 E01G4.5 ces-2 T27A1.2 C02B10.3 F59B10.3 W04B5.1 C03A3.1 C24H12.1 C24A3.2 C40A11.2 F30H5.3 C40A11.6 M195.2
egl-46 C37H5.13 sli-1 ugt-57 hum-2 M153.3 D2024.4 ttm-5 dylt-2 F19G12.3 sdz-27 cpg-19 hlh-3 plpr-1 F38B6.2 gsto-2 abu-10 K08D9.4 F54E2.2 phat-4 W10D9.1 abu-15 cyp-33C8 K07D4.6 T22C8.3
ceh-27 fbxa-3 tmem-24 idpa-2 F26F12.4 T05B4.13 T03F1.11 C15H9.9 skr-19 pqn-35 cutl-16 C45B11.2 fbxc-20 rig-3 elo-6 T09B4.5 unc-39 sptl-2 zig-6 T05C12.4 inos-1 bath-9 F11D5.1 cpn-4 ces-1
abu-14 sox-2 F26A10.2 lec-8 C03C10.5 F19C6.4 W01C9.1 C30G12.1 sel-7 irg-5 pqn-71 fbxa-59

Genes expressed here: enriched, WBPaper00029359 (142):
- aldo-1 (Fructose-bisphosphate aldolase 1)
- alh-6 (Aldehyde dehydrogenase domain-containing protein;L-glutamate gamma-semialdehyde dehydrogenase)
- asm-1 (Sphingomyelin phosphodiesterase 1)
- atf-6 (Transcription factor atf-6 homolog)
- B0228.7 (S-methyl-5'-thioadenosine phosphorylase)
- best-24 (Bestrophin homolog 24)
- bpnt-1 (3'(2'),5'-bisphosphate nucleotidase 1)
- C05D11.5 (Putative hydroxypyruvate isomerase)
- C05G5.1 (MFS domain-containing protein)
- C29H12.2 (Sugar phosphate transporter domain-containing protein)
- C32E8.9 (Ethylmalonyl-CoA decarboxylase)
- C50D2.7 (putative ADP-dependent glucokinase)
- ccdc-149 (Coiled-coil domain-containing protein 149)
- ceh-28 (Homeobox protein ceh-28)
- ceh-33 (Homeobox protein ceh-33)
- ceh-37 (Homeobox domain-containing protein;Homeobox protein ceh-37)
- cerk-1 (Ceramide kinase 1)
- che-11 (WD_REPEATS_REGION domain-containing protein)
- col-129 (Collagen triple helix repeat protein;Nematode cuticle collagen N-terminal domain-containing protein)
- cth-2 (Putative cystathionine gamma-lyase 2)
- cyn-7 (Peptidyl-prolyl cis-trans isomerase 7)
- D1054.10 (DUF1525 domain-containing protein)
- dac-1 (Dachshund homolog dac-1)
- ddr-2 (Discoidin domain-containing receptor tyrosine kinase B)
- dhs-23 (DeHydrogenases, Short chain)
- dyla-1 (DYnein Light chain, Axonemal p28 type)
- F07B7.13 (T20D4.11-like domain-containing protein)
- F11F1.1 (DUF148 domain-containing protein;SXP/RAL-2 family protein Ani s 5-like cation-binding domain-containing protein)
- F16A11.1 (RING finger and SPRY domain-containing protein 1)
- F20D6.5 (CHK kinase-like domain-containing protein)
- F28F5.6 (uncharacterized protein)
- F46H5.4 (C2 DOCK-type domain-containing protein)
- flwr-1 (Calcium channel flower)
- frl-1 (GBD/FH3 domain-containing protein)
- gck-2 (Mitogen-activated protein kinase kinase kinase kinase)
- gpa-10 (Guanine nucleotide-binding protein alpha-10 subunit)
- gpi-1 (Glucose-6-phosphate isomerase)
- gsp-2 (Serine/threonine-protein phosphatase PP1-beta)
- his-4 (Histone H2B 2)
- hlh-1 (Myoblast determination protein 1 homolog)
- hpd-1 (4-hydroxyphenylpyruvate dioxygenase)
- hsp-110 (Heat shock protein 110)
- ifg-1 (MIF4G domain-containing protein)
- ift-20 (Intraflagellar transport protein 20 homolog)
- ipla-1 (Intracellular phospholipase A1)
- ipp-5 (inositol-polyphosphate 5-phosphatase;putative type I inositol 1,4,5-trisphosphate 5-phosphatase)
- ivns-1 (BTB domain-containing protein)
- jhdm-1 (JmjC domain-containing histone demethylation protein 1)
- K04F10.2 (Protein KATNIP homolog)
- K09A9.6 (Aspartyl/asparaginy/proline hydroxylase domain-containing protein)
- kin-1 (cAMP-dependent protein kinase catalytic subunit)
- lgc-34 (Neurotransmitter-gated ion-channel ligand-binding domain-containing protein)
- lgc-37 (Ligand-Gated ion Channel)
- lin-1 (ETS domain-containing protein)
- lin-39 (Homeobox protein lin-39)
- lip-1 (Dual specificity protein phosphatase lip-1)
- lron-14 (eLRR (extracellular Leucine-Rich Repeat) ONly)
- magu-2 (MAGUK p55 subfamily member 5)
- mec-4 (Degenerin mec-4)
- mfb-1 (F-box domain-containing protein)
- mksr-1 (B9 domain-containing protein 1)
- mrp-7 (Multidrug resistance protein mrp-7)
- mrpl-20 (Mitochondrial Ribosomal Protein, Large)
- mrpl-40 (Large ribosomal subunit protein mL40)
- mvk-1 (GHMP kinase C-terminal domain-containing protein)
- nas-39 (Zinc metalloproteinase nas-39)
- nhr-183 (Nuclear Hormone Receptor family)
- nhr-226 (Nuclear Hormone Receptor family)
- nhr-41 (Nuclear Hormone Receptor family;Nuclear hormone receptor E75;Nuclear receptor)
- nhr-58 (Nuclear receptor domain-containing protein)
- nhr-63 (Nuclear Hormone Receptor family)
- nhr-71 (Nuclear hormone receptor family member nhr-71)
- nnt-1 (NAD(P) transhydrogenase, mitochondrial)
- pabp-2 (RRM domain-containing protein)
- par-1 (Serine/threonine-protein kinase par-1)
- pat-10 (EF-hand domain-containing protein)
- pat-3 (Integrin beta pat-3)
- pcca-1 (Propionyl-CoA carboxylase alpha chain, mitochondrial)
- pccb-1 (Propionyl-CoA carboxylase beta chain, mitochondrial)
- pdfr-1 (Calcitonin receptor-like protein 1)
- pdi-2 (Protein disulfide-isomerase 2)
- phy-2 (Prolyl 4-hydroxylase subunit alpha-2)
- pkc-2 (Protein kinase C;Protein kinase C-like 2)
- plc-1 (1-phosphatidylinositol 4,5-bisphosphate phosphodiesterase epsilon-1;Phosphoinositide phospholipase C)
- pmp-5 (ABC transmembrane type-1 domain-containing protein;ABC transporter domain-containing protein)
- pptr-2 (Serine/threonine protein phosphatase 2A regulatory subunit)
- prx-11 (Peroxisomal biogenesis factor 11)
- pssy-1 (Phosphatidylserine synthase)
- R07B7.10 (SLC (SoLute Carrier) homolog)
- R07G3.8 (CYRIA/CYRIB Rac1 binding domain-containing protein)
- R53.4 (Putative ATP synthase subunit f, mitochondrial)
- ragc-1 (Ras-related GTP-binding protein C)
- rgs-5 (RGS domain-containing protein;Regulator of G-protein signaling rgs-5)
- rml-1 (UTP--glucose-1-phosphate uridylyltransferase)
- rpl-18A (Large ribosomal subunit protein eL20)
- rpl-38 (Large ribosomal subunit protein eL38)
- rps-5 (Small ribosomal subunit protein uS7)
- rskn-2 (Putative ribosomal protein S6 kinase alpha-2;Ribosomal protein S6 kinase)
- sec-61.G (Protein transport protein Sec61 subunit gamma)
- semo-1 (Methanethiol oxidase)
- set-16 (PHD-type domain-containing protein)
- sfxn-1.5 (Sidoreflexin)
- slo-2 (RCK N-terminal domain-containing protein)
- soc-2 (Leucine-rich repeat protein soc-2)
- srv-1 (Serpentine receptor class V-1)
- stdh-1 (Putative steroid dehydrogenase 1)
- stn-1 (Syntrophin-1)
- swsn-7 (ARID domain-containing protein;SWI/SNF chromatin remodeling complex subunit swsn-7)
- T03F6.3 (Glucosamine-6-phosphate deaminase)
- T04A6.1 (Leptin receptor gene-related protein)
- T04B2.3 (Shieldin complex subunit 1)
- T09B4.8 (Alanine--glyoxylate aminotransferase 2, mitochondrial)
- tbb-2 (Tubulin beta-2 chain)
- tdo-2 (Tryptophan 2,3-dioxygenase)
- tig-2 (TGF-beta family profile domain-containing protein)
- tsp-8 (Tetraspanin)
- ttr-8 (Transthyretin-like family protein)
- tyra-3 (G-protein coupled receptors family 1 profile domain-containing protein)
- ubc-25 (Ubiquitin-conjugating enzyme E2 25)
- unc-101 (AP-1 complex subunit mu-1-I;MHD domain-containing protein)
- unc-104 (Kinesin-like protein unc-104)
- unc-119 (Protein unc-119)
- unc-33 (Amidohydrolase-related domain-containing protein;Protein unc-33)
- unc-41 (Putative stoned B-like protein)
- unc-98 (Zinc finger protein unc-98)
- vit-6 (Vitellogenin-6)
- vps-13A (Vacuolar protein sorting-associated protein 13)
- vps-16 (Vacuolar protein sorting-associated protein 16 homolog)
- vps-36 (Vacuolar protein-sorting-associated protein 36)
- W05H12.1 (Activin_recp domain-containing protein)
- wht-1 (ABC transporter ATP-binding protein/permease wht-1)
- xbx-1 (Cytoplasmic dynein 2 light intermediate chain 1)
- xnp-1 (Transcriptional regulator ATRX homolog)
- Y32H12A.1 (G_PROTEIN_RECEP_F1_2 domain-containing protein)
- Y42G9A.3 (L domain-like protein;Leucine-rich repeat and WD repeat-containing protein 1 LRR domain-containing protein)
- Y54G2A.18 (Endoplasmic reticulum transmembrane protein)
- Y62E10A.13 (Phosphoserine phosphatase)
- Y73E7A.3 (Solute carrier family 35 member F1;Solute carrier family 35 member F2)
- Y75B7AR.1 (DUF148 domain-containing protein)
- Y82E9BR.3 (ATP synthase c subunit)
- zig-7 (Zwei Ig domain protein zig-7)
- zipt-7.1 (Zinc transporter zipt-7.1)

Genes expressed here: enriched, WBPaper00046338 (9):
- ceh-13 (Homeobox protein ceh-13)
- dmd-10 (Doublesex- and mab-3-related transcription factor dmd-10)
- F38C2.7 (C3H1-type domain-containing protein)
- gla-3 (C3H1-type domain-containing protein)
- K09H9.7 (C2H2-type domain-containing protein)
- madf-5 (Alcohol dehydrogenase transcription factor myb/sant-like protein)
- nhr-11 (NR LBD domain-containing protein;Nuclear hormone receptor family member nhr-11)
- T10D4.6 (SAM domain-containing protein)
- ztf-14 (C2H2-type domain-containing protein)

Genes expressed here: enriched, WBPaper00050990 (72):
hrde-2, T04C9.2, nspb-4, cyp-33C3, kcnl-2, D2005.4, idpp-14, klp-6, fbxa-166, Y67D8C.22, EEED8.14, kle-2, atln-2, F22E12.3, clec-256, Y82E9BR.19, srx-134, W06D11.3, AH10.4, Y17G7B.18, kin-26, B0554.1, C37A5.11, T24F1.7, Y71F9AR.2,
zip-7, cpg-18, T27D12.6, DC2.5, D2005.7, irld-64, C42C1.9, C05A2.4, pqn-2, F56A6.5, ugt-24, itm-2, C49F8.1, C39B5.2, nspb-2, Y43F8B.20, axl-1, W04H10.5, exos-2, F09F9.1, acs-25, F58G1.7, F59B10.6, pqn-31, F09C6.13,
mif-4, C25E10.17, F11G11.13, C34B2.9, C54F6.18, gur-3, C01G10.15, F53G2.2, cdk-2, C54E4.4, Y59A8B.24, C04A11.1, F19G12.8, nspb-1, W01B11.1, C45B11.8, cest-12, F56B3.6, rnh-1.2, F16G10.10, best-20, mtcl-1

Genes expressed here: partial, WBPaper00029055 (7):
C33E10.10 ceh-31 ceh-45 dhhc-10 dmd-7 eyg-1 nhr-65

Identifier: WBbt:0003681
Parent terms: is a organ; part of digestive tract; part of alimentary system
Child terms with annotated genes: pharyngeal nervous system (4513); pharyngeal cell (6721); pharyngeal segment (5893); pharyngeal lumen (3)
